Phenotype: abnormal heart size
Species: Mus musculus
Database: Mouse Genome Informatics, Mammalian Phenotype annotations of single-gene genotypes
Description: change from normal in the physical magnitude of the cardiac muscle or any of its component structures
Identifier: MP:0005406
Parent terms: is a abnormal heart morphology
Child terms with annotated genes: enlarged heart (928); small heart (332); abnormal heart weight (514)
Further genes annotated only to more specific terms: 1192

Genes whose perturbation gives this phenotype (8):
- Ccr5 (C-C motif chemokine receptor 5): Ccr5<tm1Kuz>/Ccr5<tm1Kuz> PMID:24993099
- Gnas (GNAS complex locus): Gnas<Oedsml>/Gnas<tm1Jop> PMID:15273687
- Hbegf (heparin-binding EGF-like growth factor): Hbegf<tm2Mek>/Hbegf<tm2Mek> PMID:14597776
- Hoxa3 (homeobox A3): Hoxa3<tm1Mrc>/Hoxa3<tm1Mrc> PMID:1673020
- Ift25 (intraflagellar transport 25): Ift25<tm1a(EUCOMM)Wtsi>/Ift25<tm1a(EUCOMM)Wtsi> PMID:22595669; Ift25<tm1b(EUCOMM)Wtsi>/Ift25<tm1b(EUCOMM)Wtsi> PMID:22595669
- Mecr (mitochondrial trans-2-enoyl-CoA reductase): Mecr<tm1.1(fabI)Akast>/Mecr<tm1.1(fabI)Akast> PMID:28369354
- Pnmt (phenylethanolamine-N-methyltransferase): Pnmt<tm1(cre)Xbao>/Pnmt<tm1(cre)Xbao> PMID:17698731
- sho (shorthead): sho/sho PMID:13893329
